# RP11-713P17.3

Organism: Homo sapiens
Source: miEAA, NPInter mature

microRNAs (3):
hsa-miR-300 hsa-miR-381-3p hsa-miR-4644
